abnormality of dna repair
Homo sapiens, Harmonizome dataset HPO Gene-Disease Associations

An abnormality of the process of DNA repair, that is, of the process of restoring DNA after damage. (Human Phenotype Ontology, HP_0003254)

Link: http://compbio.charite.de/hpoweb/showterm?id=HP:0003254
Set type: phenotype
Association: gene-phenotype associations by mapping disease genes to disease phenotypes
Measurement: association by data aggregation

Genes (11):
- DDB2 (damage specific DNA binding protein 2)
- ERCC2 (ERCC excision repair 2, TFIIH core complex helicase subunit)
- ERCC4 (ERCC excision repair 4, endonuclease catalytic subunit)
- ERCC5 (ERCC excision repair 5, endonuclease)
- ERCC6 (ERCC excision repair 6, chromatin remodeling factor)
- FANCA (FA complementation group A)
- FANCC (FA complementation group C)
- FANCD2 (FA complementation group D2)
- FANCE (FA complementation group E)
- XPA (XPA, DNA damage recognition and repair factor)
- XPC (XPC complex subunit, DNA damage recognition and repair factor)
